# negative regulation of receptor guanylyl cyclase signaling pathway

Organism: Sus scrofa
Source: Gene Ontology annotations
Aspect: biological process
Evidence codes: IBA biological aspect of ancestor; IEA electronic annotation

Any process that decreases the rate, frequency or extent of receptor guanylyl cyclase signaling pathway.

Genes annotated directly (3):
- PDE10A (phosphodiesterase 10A): involved in, IBA
- PDE11A (phosphodiesterase 11A): involved in, IBA
- THBS1 (thrombospondin 1): involved in, IEA

Identifier: GO:0010754
Synonyms: negative regulation of cGMP-mediated signalling
Parent terms: is a negative regulation of signal transduction
Regulates: negatively regulates receptor guanylyl cyclase signaling pathway
